RAD51 (Saccharomyces cerevisiae): relations recorded in curated interaction databases

RAD51 interacts with ACO1 (IntAct) [PMID 16429126]; APC2 (BioGRID) [PMID 9335591]; CCR4 (BioGRID) [PMID 29158339]; CCT8 (IntAct) [PMID 16429126]; CPA1 (IntAct) [PMID 16429126]; CPA2 (IntAct/BioGRID) [PMID 11805826, 16429126]; CST9 (IntAct/BioGRID) [PMID 10943844]; DNA2 (IntAct) [PMID 16429126]; FAS1 (IntAct/BioGRID) [PMID 16429126]; HMG1 (IntAct/BioGRID) [PMID 16429126]; LCD1 (IntAct) [PMID 16429126]; MDH1 (IntAct) [PMID 16429126]; MED6 (IntAct/BioGRID) [PMID 16554755]; MLH1 (IntAct/BioGRID) [PMID 11805837]; MRM1 (IntAct) [PMID 16429126]; MSH2 (IntAct) [PMID 16429126]; MSH3 (IntAct) [PMID 16429126]; MSH6 (IntAct) [PMID 16429126]; PGK1 (IntAct) [PMID 16429126]; PRO1 (IntAct) [PMID 16429126]; RAD52 (IntAct/BioGRID) [PMID 7624345, 7958917, 8969173, 9335591, 9353267, 9632824 and 21 more]; RAD54 (IntAct/BioGRID) [PMID 8969173, 9171366, 9335591, 9590697, 11154282, 11292336 and 13 more]; RPL18A (IntAct) [PMID 16429126]; RPL27A (IntAct) [PMID 16429126]; RPN1 (IntAct) [PMID 16429126].
RAD51 interacts with SAP1 (IntAct/BioGRID) [PMID 10688190]; SSA1 (IntAct) [PMID 19536198]; SSA2 (IntAct) [PMID 16429126, 19536198].